Organism: Rattus norvegicus
Source: miEAA, GO Annotations indirect mature

microRNAs (2):
rno-miR-34a-3p rno-miR-34a-5p

microRNA set: endocardium morphogenesis (GO:0003160)
